Plasmodium vivax: curated Gene Ontology annotations
Source: UniProt-GOA
Evidence codes: ISS sequence or structural similarity

RNA polymerase II CTD heptapeptide repeat kinase activity (molecular function, GO:0008353)
- CRK2 (Cyclin-dependent kinase 2 homolog): enables, ISS

cytochrome-c oxidase activity (molecular function, GO:0004129)
- COIII (Cytochrome c oxidase subunit 3): enables, ISS

glutathione transferase activity (molecular function, GO:0004364)
- GST (Glutathione S-transferase): enables, ISS

protein serine kinase activity (molecular function, GO:0106310)
- CRK2: enables, ISS

cytoplasm (cellular component, GO:0005737)
- CRK2: located in, ISS

mitochondrial inner membrane (cellular component, GO:0005743)
- COIII: located in, ISS
